GO term: visual perception
Species: Gallus gallus
Database: Gene Ontology annotations
Description: The series of events required for an organism to receive a visual stimulus, convert it to a molecular signal, and recognize and characterize the signal. Visual stimuli are detected in the form of photons and are processed to form an image.
Identifier: GO:0007601
Synonyms: sense of sight; sensory visual perception; vision
Parent terms: is a sensory perception of light stimulus
Child terms with annotated genes: detection of light stimulus involved in visual perception (10)
Aspect: biological process
Evidence codes: IBA biological aspect of ancestor; IEA electronic annotation; ISS sequence or structural similarity

Genes annotated directly (4):
- CRYBA4 (crystallin beta A4): involved in, IBA; IEA
- CRYAA (crystallin alpha A): involved in, ISS; ISS PMID:15135047
- CABP4 (calcium binding protein 4): involved in, IBA; IEA
- GUCA1A (guanylate cyclase activator 1A): involved in, IBA; IEA

Genes annotated directly: involved in, IEA (40):
NYX, GNAT2, OPN1MSW, OPN5L1, OPA1, RGR, OPN4-1, CNGA1, OPN4, PRPH2L, RPGR, WFS1, RRH, TH, SLC4A10, OPN1SW, KCNK9, TRPM1, LOC771085, RHO, A0A8V0Y8D1, OPN1LW, MYO7A, PDE6H, IMPG2,
OPA3, OPN3, OPNP, PDE6D, ATF6B, IMPG1, OPNVA, COL1A1, OPN2SW, CACNA1F, OPN5, GUCA1C, PRPH2, LOC101750925, PDE6G

Genes annotated directly: involved in, IBA (15):
CRYBA1, CABP2, CRYBA2, CRYBB3, PDE6C, ADGRV1, GUCA1B, LOC107054425, GPATCH11, CRYBG3, CRYGN, CRYBB1, CRYBB2, PCDH15, CABP1

Further genes annotated to more specific terms (8):
RGS9BP RPE65 CCDC66 GNAT3 TULP1 CEP250 A0A8V0ZZG3 A0A8V0YMA3
